Organism: Rattus norvegicus
Source: Gene Ontology annotations
Aspect: biological process
Evidence codes: IEA electronic annotation; ISO sequence orthology

Genes annotated directly (3):
- Ano6 (anoctamin 6): involved in, IEA; ISO
- F3 (coagulation factor III, tissue factor): involved in, ISO
- Vwf (von Willebrand factor): acts upstream of or within, ISO

GO term: activation of blood coagulation via clotting cascade
Any process that initiates the clotting cascade of blood coagulation, a cascade of plasma enzymes that is triggered following damage to blood vessels, leading to formation of a clot.
Identifier: GO:0002543
Synonyms: activation of clotting cascade
Parent terms: is a positive regulation of blood coagulation; part of acute inflammatory response
